microRNA set: NONHSAG047505
Species: Homo sapiens
Database: miEAA, NPInter mature

microRNAs (17):
- hsa-miR-1271-3p
- hsa-miR-139-3p
- hsa-miR-145-3p
- hsa-miR-15b-5p
- hsa-miR-16-1-3p
- hsa-miR-182-3p
- hsa-miR-195-3p
- hsa-miR-212-5p
- hsa-miR-223-3p
- hsa-miR-330-3p
- hsa-miR-362-5p
- hsa-miR-3666
- hsa-miR-424-5p
- hsa-miR-497-3p
- hsa-miR-503-3p
- hsa-miR-5195-3p
- hsa-miR-96-5p
